ZNF532 (zinc finger protein 532)
Homo sapiens, ChEA3 tissue library, urinary

Content: genes co-expressed with the factor in samples of this tissue

Co-expressed genes (300):
HEPH, TCF12, INPP5F, RNF144A, NREP, ZNF423, ETV1, VASH2, PCDH18, RBFOX2, ST6GAL2, UNC5D, ITGA9, FBXL7, CDH11, CNTNAP2, ZNF354C, POLI, ROBO2, ZNF558, DCHS1, IL17RD, HIF3A, DPP10, ZNF84,
TIA1, CLIP3, ZNF418, PCDHB15, TEAD2, KLHL7, ADGRA2, PRDM11, MBTD1, DGKK, HMCN1, JPH4, TENM4, TP53BP1, ANTXR1, OLFML3, PCDHGB7, RFX3, GAS7, ARHGAP28, RECK, FMNL3, TTC17, CPED1, TNKS,
TSPYL3, TRIL, DNMT3A, TMEM132D, SETBP1, MAGEL2, ZNF677, ZNF135, PDGFRB, SMAD4, PIK3C3, STON1, COL21A1, CALN1, ABI2, KBTBD2, YPEL1, BMPR1A, NCAM1, VANGL2, NYNRIN, PTK7, ENTPD1, PCM1, TCF7L1,
CSRNP2, ZNF521, MEIS1, CASD1, QTMAN, ARMCX2, KAT6B, SNCAIP, SPRED1, MEST, ATP8A2, FRMD4A, PLEKHG1, TJP1, ZNF496, ZNF253, COL9A1, OLFML1, GLG1, ZNF334, DOC2B, ICE2, FZD7, DLGAP1, ADCY2,
GLT1D1, TRIM5, FSTL1, SSBP2, ZNF300, EDNRA, HP1BP3, PEG3, GPC3, PAK1, MTA3, ZNF559, CCN4, PDE3A, CEP68, SLIT3, ARHGEF9, COL26A1, DCHS2, CNTN5, PDGFRA, IGSF1, POGZ, LRRN1, PHC1,
SELENOV, GRIK2, LDB2, MTCL2, NLGN4X, BMF, EFS, PARVA, UTRN, ZNF738, DENND2A, RNF38, C1QTNF7, WDR19, GPX7, KIF26B, GABPB1, STARD9, MYOZ3, ITGA8, GRID2, ZNF660, NTRK2, ADAMTS16, CTDSP2,
TRIB2, NOL4L, ZBED5, SMOC2, SENP7, PCDHGA2, ATP1A2, TTC28, NFATC4, DMTF1, NKD1, FMNL2, BACE1, SULT1E1, PLEKHG2, PTPRG, GTF2IRD2B, MOB3B, WT1, APBB2, PDS5B, H6PD, BOC, ZBTB5, TMEM132B,
PTPN12, ROR1, AFF3, ARMCX4, GPR173, FREM1, MEX3C, ZNF43, GOLGA6L9, ADGRL2, TDRP, KMT5B, PKDCC, RBM5, ADGRG2, PARP11, VPS35L, AGTR2, SCUBE3, NAV1, UNC5C, APPL2, CD200, PTCH1, ZNF154,
N4BP2, MAGI2, HIP1, HYDIN, DACH2, SPON1, RP11-382A20.3, ZNF542P, FAT4, BNIP3P9, NBAS, TCF4, NPHP3, CDON, SYNGAP1, CARD8, SFRP2, TMTC2, CNTRL, TFDP2, FGFR2, ZFP42, ATF7IP, CACHD1, PLEKHG4B,
ZNF300P1, HDAC4, HNRNPA1, ASH2L, DCC, SINHCAF, SPRY1, RASSF9, KCNT2, ZIK1, FLRT2, CTPS2, CD248, ARMCX1, CACNA1C, TMEM119, GAB1, KDM2B, JMJD1C, DPPA4, RET, ZNF134, TERF1, NAALAD2, PHF21A,
YAP1, PIP4K2B, ARHGEF10, COL5A1, ZNF251, ARHGEF40, HOOK3, RABGAP1, ZNF606, DPP6, PEAK1, RBMS2, RFTN2, PRICKLE1, COL1A1, CNTN4, PCYT1B, GPCPD1, BCL9, CNTN1, CXCL12, MMP2, COLEC12, ZNF160, SMARCA1,
VCAN, GNG2, NES, SALL2, ALDH1A2, METTL24, NRXN1, EIF2AK4, FAIM2, FMOD, TCF21, SPATA31C2, PHLDB1, TRAF5, DTWD1, HGSNAT, ZNF618, ADAMTS15, PCDHB12, FRAS1, HAPLN4, ZNF605, PRDM5, PLXDC2, DDX6
